Arsenic Encephalopathy
Homo sapiens, DisGeNET, curated associations

UMLS: C0751851
Class: Disease or Syndrome

Associated genes (62):
- AQP9 (aquaporin 9): score 0.30; CTD; 1 papers
- CD44 (CD44 molecule (IN blood group)): score 0.30; CTD; 1 papers
- CRP (C-reactive protein): score 0.30; CTD; 1 papers
- ERCC1 (ERCC excision repair 1, endonuclease non-catalytic subunit): score 0.30; CTD; 1 papers
- ERCC3 (ERCC excision repair 3, TFIIH core complex helicase subunit): score 0.30; CTD; 1 papers
- ERCC4 (ERCC excision repair 4, endonuclease catalytic subunit): score 0.30; CTD; 1 papers
- GOLGA4 (golgin A4): score 0.30; CTD; 1 papers
- CXCL2 (C-X-C motif chemokine ligand 2): score 0.30; CTD; 1 papers
- CXCL3 (C-X-C motif chemokine ligand 3): score 0.30; CTD; 1 papers
- HSPA1B (heat shock protein family A (Hsp70) member 1B): score 0.30; CTD; 1 papers
- ID2 (inhibitor of DNA binding 2): score 0.30; CTD; 1 papers
- IL1A (interleukin 1 alpha): score 0.30; CTD; 1 papers
- IL1B (interleukin 1 beta): score 0.30; CTD; 1 papers
- IL1RN (interleukin 1 receptor antagonist): score 0.30; CTD; 1 papers
- INPP5A (inositol polyphosphate-5-phosphatase A): score 0.30; CTD; 1 papers
- KCNJ2 (potassium inwardly rectifying channel subfamily J member 2): score 0.30; CTD; 1 papers
- KRT10 (keratin 10): score 0.30; CTD; 1 papers
- MT1A (metallothionein 1A): score 0.30; CTD; 1 papers
- MTHFR (methylenetetrahydrofolate reductase): score 0.30; CTD; 1 papers
- GADD45B (growth arrest and DNA damage inducible beta): score 0.30; CTD; 1 papers
- NDUFB8 (NADH:ubiquinone oxidoreductase subunit B8): score 0.30; CTD; 1 papers
- PNP (purine nucleoside phosphorylase): score 0.30; CTD; 1 papers
- NR4A2 (nuclear receptor subfamily 4 group A member 2): score 0.30; CTD; 1 papers
- PDE4B (phosphodiesterase 4B): score 0.30; CTD; 1 papers
- PFKFB3 (6-phosphofructo-2-kinase/fructose-2,6-biphosphatase 3): score 0.30; CTD; 1 papers
- PTX3 (pentraxin 3): score 0.30; CTD; 1 papers
- RFX3 (regulatory factor X3): score 0.30; CTD; 1 papers
- RGS1 (regulator of G protein signaling 1): score 0.30; CTD; 1 papers
- ATXN7 (ataxin 7): score 0.30; CTD; 1 papers
- CCL4 (C-C motif chemokine ligand 4): score 0.30; CTD; 1 papers
- CCL20 (C-C motif chemokine ligand 20): score 0.30; CTD; 1 papers
- SFPQ (splicing factor proline and glutamine rich): score 0.30; CTD; 1 papers
- SKIL (SKI like proto-oncogene): score 0.30; CTD; 1 papers
- SOD2 (superoxide dismutase 2): score 0.30; CTD; 1 papers
- SRP68 (signal recognition particle 68): score 0.30; CTD; 1 papers
- SSBP1 (single stranded DNA binding protein 1): score 0.30; CTD; 1 papers
- TRAPPC10 (trafficking protein particle complex subunit 10): score 0.30; CTD; 1 papers
- TNF (tumor necrosis factor): score 0.30; CTD; 1 papers
- TNFAIP6 (TNF alpha induced protein 6): score 0.30; CTD; 1 papers
- TP53 (tumor protein p53): score 0.30; CTD; 2 papers
- UBE2E1 (ubiquitin conjugating enzyme E2 E1): score 0.30; CTD; 1 papers
- PIAS1 (protein inhibitor of activated STAT 1): score 0.30; CTD; 1 papers
- USO1 (USO1 vesicle transport factor): score 0.30; CTD; 1 papers
- IER3 (immediate early response 3): score 0.30; CTD; 1 papers
- USP13 (ubiquitin specific peptidase 13): score 0.30; CTD; 1 papers
- CCRL2 (C-C motif chemokine receptor like 2): score 0.30; CTD; 1 papers
- CD83 (CD83 molecule): score 0.30; CTD; 1 papers
- MINPP1 (multiple inositol-polyphosphate phosphatase 1): score 0.30; CTD; 1 papers
- AKAP9 (A-kinase anchoring protein 9): score 0.30; CTD; 1 papers
- ZNF267 (zinc finger protein 267): score 0.30; CTD; 1 papers
- N4BP2L2 (NEDD4 binding protein 2 like 2): score 0.30; CTD; 1 papers
- RUFY3 (RUN and FYVE domain containing 3): score 0.30; CTD; 1 papers
- TNIK (TRAF2 and NCK interacting kinase): score 0.30; CTD; 1 papers
- TRA2A (transformer 2 alpha homolog): score 0.30; CTD; 1 papers
- SOX18 (SRY-box transcription factor 18): score 0.30; CTD; 1 papers
- ZFAND6 (zinc finger AN1-type containing 6): score 0.30; CTD; 1 papers
- ZNF331 (zinc finger protein 331): score 0.30; CTD; 1 papers
- PELI1 (pellino E3 ubiquitin protein ligase 1): score 0.30; CTD; 1 papers
- AS3MT (arsenite methyltransferase): score 0.30; CTD; 2 papers
- TAF1D (TATA-box binding protein associated factor, RNA polymerase I subunit D): score 0.30; CTD; 1 papers
- MIR145 (microRNA 145): score 0.30; CTD; 1 papers
- CCL3L3 (C-C motif chemokine ligand 3 like 3): score 0.30; CTD; 1 papers
